Relations of Homo sapiens LRRC17 in curated interaction databases, through Pathway Commons

LRRC17 interacts with ARMCX3 (BioGRID) [PMID 33961781]; ATF2 (BIND) [PMID 15546613]; BCL7B (BioGRID) [PMID 33961781]; C1QBP (BioGRID) [PMID 33961781]; CNPY3 (BioGRID) [PMID 33961781]; CNPY4 (BioGRID) [PMID 33961781]; CTSG (BioGRID) [PMID 33961781]; E2F1 (BIND) [PMID 11799067]; E2F4 (BIND) [PMID 11799067, 15525513, 15782160]; FGG (BioGRID) [PMID 33961781]; FLI1 (BIND) [PMID 15735734]; GCM1 (BIND) [PMID 15864327]; HECTD3 (BioGRID) [PMID 33961781]; JUN (BIND) [PMID 15546613]; KBTBD7 (BioGRID) [PMID 33961781]; KMT2A (BIND) [PMID 15960974]; LRBA (BioGRID) [PMID 33961781]; LTF (BioGRID) [PMID 33961781]; MPO (BioGRID) [PMID 33961781]; POLR2A (BIND) [PMID 15899964]; PRKCI (BioGRID) [PMID 33961781]; PRTN3 (BioGRID) [PMID 33961781]; RANBP6 (BioGRID) [PMID 33961781]; RBL2 (BIND) [PMID 15525513]; SIM2 (BIND) [PMID 11782478].
LRRC17 interacts with SOX2 (BioGRID) [PMID 34732716]; SUZ12 (BIND) [PMID 15225548]; TAF1 (BIND) [PMID 15899964]; TEFM (BioGRID) [PMID 33961781]; TMEM160 (BioGRID) [PMID 33961781]; TMEM214 (BioGRID) [PMID 33961781]; ZZEF1 (BioGRID) [PMID 33961781].